GO term: regulation of mitotic spindle elongation (spindle phase three)
Species: Candida parapsilosis CDC317
Database: Gene Ontology annotations
Description: Any process that modulates the frequency, rate or extent of the cell cycle process in which the distance is lengthened between poles of the mitotic spindle during mitotic anaphase B (spindle phase three).
Identifier: GO:0110162
Parent terms: is a regulation of mitotic spindle elongation; is a regulation of mitotic spindle organization
Regulates: regulates mitotic spindle elongation (spindle phase three)
Aspect: biological process
Evidence codes: IEA electronic annotation

Genes annotated directly (1):
- AFL1 (inositol polyphosphate kinase): acts upstream of or within, IEA
